Compound: PD002197
Species: Homo sapiens
Database: Probes & Drugs

Targets (13):
- ALDH1A1 (aldehyde dehydrogenase 1 family member A1): biochemical pActivity 4.65
- ALOX15 (arachidonate 15-lipoxygenase): biochemical pActivity 5.5
- CYP3A4 (cytochrome P450 family 3 subfamily A member 4): biochemical pActivity 4.7
- FBXO3 (F-box protein 3): biochemical pActivity 4.7
- HPGD (15-hydroxyprostaglandin dehydrogenase): biochemical pActivity 4.5
- HSD17B10 (hydroxysteroid 17-beta dehydrogenase 10): biochemical pActivity 4.7
- KDM4E (lysine demethylase 4E): biochemical pActivity 5.65
- KMT2A (lysine methyltransferase 2A): biochemical pActivity 4.7
- MAPT (microtubule associated protein tau): biochemical pActivity 4.8
- MEN1 (menin 1): biochemical pActivity 4.7
- RORC (RAR related orphan receptor C): biochemical pActivity 4.62
- TP53 (tumor protein p53): biochemical pActivity 4.9
- USP2 (ubiquitin specific peptidase 2): biochemical pActivity 4.9
